Organism: Homo sapiens
Source: Harmonizome dataset HMDB Metabolites of Enzymes
Set type: metabolite
Association: protein-metabolite associations by manual literature curation
Measurement: association by literature curation

Genes (34):
APOB, CETP, CEL, DGAT2, PNPLA4, MOGAT2, DGAT1, PNPLA3, CPT1B, LIPC, MTTP, PNLIPRP2, LIPG, LIPE, PNLIP, APOC3, CD36, LIPA, LPL, MOGAT3, APOE, SLC27A1, PLB1, CES1, PNLIPRP1,
MOGAT1, LIPF, P4HB, APOA4, CPT2, APOA1, CPT1A, MGLL, APOA5

Gene list: TG(18:1(11Z)/24:1(15Z)/20:4(8Z,11Z,14Z,17Z))
Link: http://www.hmdb.ca/metabolites/HMDB49382
